# non-phosphorylated glucose catabolic process

Organism: Escherichia coli K-12
Source: Gene Ontology annotations
Aspect: biological process
Evidence codes: EXP inferred from experiment

The chemical reactions and pathways resulting in the breakdown of non-phosphorylated forms of glucose.

Genes annotated directly (1):
- gcd (quinoprotein glucose dehydrogenase): acts upstream of or within, EXP PMID:2228962

Identifier: GO:0019595
Synonyms: non-phosphorylated glucose breakdown; non-phosphorylated glucose catabolism; non-phosphorylated glucose degradation
Parent terms: is a glucose catabolic process
